# neuroblastoma

Organism: Homo sapiens
Source: Harmonizome dataset GeneRIF Biological Term Annotations
Set type: biological term
Association: gene-biological term associations from literature-supported statements describing functions of genes
Measurement: association by literature curation

A neuroblastic tumor characterized by the presence of neuroblastic cells, the absence of ganglion cells, and the absence of a prominent Schwannian stroma formation.. A common neoplasm of early childhood arising from neural crest cells in the sympathetic nervous system, and characterized by diverse clinical behavior, ranging from spontaneous remission to rapid metastatic progression and death. This tumor is the most common intraabdominal malignancy of childhood, but it may also arise from thorax, neck, or rarely occur in the central nervous system. Histologic features include uniform round cells with hyperchromatic nuclei arranged in nests and separated by fibrovascular septa. Neuroblastomas may be associated with the opsoclonus-myoclonus syndrome. (From DeVita et al., Cancer: Principles and Practice of Oncology, 5th ed, pp2099-2101; Curr Opin Oncol 1998 Jan;10(1):43-51)|A common neoplasm of early childhood arising from neural crest cells in the sympathetic nervous system, and characterized by diverse clinical behavior, ranging from spontaneous remission to rapid metastatic progression and death. This tumor is the most common intraabdominal malignancy of childhood, but it may also arise from thorax, neck, or rarely occur in the central nervous system. Histologic features include uniform round cells with hyperchromatic nuclei arranged in nests and separated by fibrovascular septa. Neuroblastomas may be associated with the opsoclonus-myoclonus syndrome (MeSH). (Experimental Factor Ontology, EFO_0000621)

Genes (569):
IFNG POU4F2 HAND2 MLH1 CTSD ID1 OTX2 CRABP2 CFL1 BCL2L1 PDPN SLC6A3 NRF1 ANG S100A4 NES MIR143 SDHB TNFSF12 MAP2K4 SOD1 HMGA1 RAB15 MIR34A ZNF622
FFAR1 GLI1 TTR MIR15A HOXC11 CDK16 RUNX1 ADCYAP1 TRIM16 RACK1 MIR21 VIM TP73 SPRY2 FGF2 MIR432 MCRS1 HSPA5 RB1 MIR487B PTEN BNIP2 F3 DNAJC10 ILK
CCND1 CREB1 NFATC1 LGALS3 BARD1 NOTCH2 DPYSL3 AGO1 SP3 RRP1 HFE GAL WFS1 NGFR IGF1R GNAS SOD2 OAZ2 FAS NBAT1 HGF CD44 ABCC1 BACE1 PNPLA6
PML WSB1 CASP8 MIR192 ATXN3 CYP19A1 MIR200B MIR7-1 MTOR ERAS NPY NEDD9 ADAMTS13 TH CACYBP LIN28B TMSB15A CAMTA1 ELAVL4 ARID1A NEUROD1 IL6 PTGER3 FXN NCF2
KDR CADM1 SNCA HOMER1 ENO2 ACY1 IGF2BP3 MIR338 HOXC6 SNAP25 GCLC ATRX HSPB1 EPHA2 DDX20 CHRM2 SLC2A1 SPR CERK BIRC7 FAM163A UBE4B MIR380 MAPK14 MAPK3
WEE1 MIR516A1 PROM1 CD24 FCGR3A HDAC2 ATF2 DDC CASP9 ZMYND10 MAP2 NR2C2 RETREG3 COMT LRRN1 CHEK1 PTPN2 RAE1 DUOX1 VEGFA CDKN1A HDAC8 CYTL1 SKP2 NGF
STMN1 SCGB3A1 RAPGEF1 ADCYAP1R1 SLC1A5 TFAP2A ARHGEF9 PREP PRPH SCG2 NQO1 PRDM2 KLF4 FAM107A MIR137 NOS3 CDK2 DCX HIF1A VEGFC ICAM2 ZSCAN10 MIR363 LGALS7 MYCNUT
DEGS1 INHBA NR4A3 WNT3 FHL2 PROX1 PAX3 GRPR PROK1 PYCARD MYBL2 ALOX5AP SMAD7 L1CAM CDKN3 HDAC6 IGFBP2 FYN TGFBI NAV2 GSTP1 CDKN1C OPRM1 FZR1 ODC1
PLK1 GALNT13 IL1B TENM4 MKI67 IL6R MIR27B LRP10 MGMT FZD6 BCL2 IFNB1 LRRN3 URGCP DLK1 XIAP PER1 LINC00467 NTRK2 ID3 SMAD1 AKT2 KCNH2 QSOX2 TFAP2C
PHOX2B MDK EPO PTK2 SPARC SIRT2 CSF3R MCL1 NPY2R CCL2 CXCL12 PTP4A3 CDKN2A BRK1 PPARA JUN MIR128-1 BAX AKT1 NDRG1 DR1 CALB2 FOXO3 KLF2 P2RY6
ACP1 TLR3 STAT3 EGF CHD5 VEGFB PTGER1 WNT2 IGF1 SLC16A5 ARID3B KIDINS220 BAD LGALS3BP PEA15 ARHGEF25 BAG3 NR0B1 PIN1 MTDH HSPA9 LMO1 ENOX1 TGM2 TP53
IGFBP5 VIP PIK3R1 ELP1 ABCC3 BIN1 RASSF7 TRPC1 BAK1 NOTCH1 SIRT1 PRKCD DUOX2 NEGR1 TGFA PDGFRA PTCH1 B3GALT4 FGFR2 QSOX1 SLIT2 NTRK1 ITM2B SQSTM1 DFFA
ABCB1 MIR181A1 PIK3CD CES2 TNFSF10 MIR497 MYCN ALOX5 DHCR24 KDM1A MDM2 ENG SP1 CASR KDM3A RASSF1 MCM7 IGF2 VHL BBC3 STC2 MIR202 MADD SULT1A3 PVT1
LYVE1 HMOX1 APP BCL2L11 ERBB3 ATF4 HMGB1 MIR124-1 MYC MIR410 CLU TNFRSF12A MAPT ZNF423 SHH SOX2 PTPRD FLT1 DICER1 KCNN3 ASCL1 ATP1B1 TACR2 H4C16 TCF3
NEWENTRY UBE2N NFKB1 PARK7 MIR516A2 NOS2 MIR329-1 MAD2L1 MARCKS HEY1 DNMT3B MIR206 LEP FOXO4 IL24 FNTB MIR101-1 RELN C3 TOP2A ARRB1 PSEN2 DDIT3 KRT19 SSTR2
PRNP HDAC10 PMS2 PARP3 MALAT1 SMN1 RUNX3 TFPI2 MATK AATF LGALS1 MICA MIRLET7A1 ABCC4 FOXM1 TERT ACHE CTNNB1 HEY2 BTG2 IRF1 P2RX7 HSPD1 MEN1 ITGA2
PSMD9 MIR138-1 CX3CL1 FLOT1 ATXN2 FZD1 PTAFR GAS7 HEYL FOXR1 B4GALT3 RECK VSNL1 ERVW-1 NTRK3 CDKN1B PRAME MIR29A MAPK1 BCYRN1 NBAS WNT4 GMEB1 VEGFD ALK
DDX1 TLR4 EHMT2 GPC3 BDNF B3GNT3 GSK3B DUSP1 CAMK2G IGHG1 PSEN1 RASSF6 MXI1 MMP2 DNAJC11 CXCR5 TGFB1 DPYSL2 INA RET WIF1 TNFRSF11B DKK3 E2F1 LRRK2
MIR210 PTGER2 ACKR3 EPAS1 MAGEA1 PIK3CA HACE1 ARID1B SLC30A10 LIF GRP CHAF1A MIR128-2 HAND2-AS1 ZBTB17 AURKB MBD2 GDNF SNAI2 MIR92A1 POU5F1 TNF H3C15 NFE2L2 CGB5
PMAIP1 APAF1 VDAC1 GALR2 MIR145 AGER AGO2 SHC3 ICMT HLA-G TGFBR3 CDK4 AURKA TAC1 NME1 CDK9 TNFRSF10D ID2 B3GAT1 FOXO1 CASC15 NCOA7 MIR421 AHR DROSHA
CNTF KLRK1 SLC6A2 CXCR4 MIR335 PLAT PPARGC1A SULF2 BMI1 MECP2 FOXA1 CD276 LMO3 HCRTR1 AXL ALCAM LMNA HOXC9 EGFR ZMAT3 NOTCH3 NHLH2 ACVR2A MYEOV PTGER4
ITGB1 PRKCA MAPK8 XRCC6 ELAVL3 WNT1 HTRA1 CASZ1 STAG2 RASSF5 EGR1 RELA MMP9 KIF1B ELAVL1 MMP14 PGK1 MIR181C MIR152 MIR190A PHOX2A PTGS2 CENPS NCAM1 TLX2
SYT1 PRAF2 NOS1 AIFM1 ADAM17 HDAC5 HPRT1 ELK1 FHIT BIRC5 NEU4 NDRG2 RAP1GDS1 CASP1 CTAG1B PIK3CG AGGF1 UNC5D ASPH
